graft-versus-host disease
Drosophila melanogaster, Alliance of Genome Resources disease annotations

An immune system disease that is characterized by recognition by mature donor T cells, that contaminate the allogeneic bone marrow, of the recipient's tissue as foreign, causing a severe inflammatory disease characterized by rashes, diarrhea, and liver disease, and that has material basis in an associated with variation in the interleukin-10 gene (IL10) on chromosome 1q32.

Identifier: DOID:0081267
Synonyms: Graft-Versus-Host Diseases; Graft vs Host Disease; Graft-vs-Host Diseases; GVHD; GVHDS; Homologous Wasting Disease
Parent terms: is a immune system disease
Evidence codes: IEA electronic annotation

Associated genes (7):
- CG7560 (uncharacterized protein): implicated via orthology, IEA based on MTHFR (Hsa)
- FoxP (Forkhead box P): marker via orthology, IEA based on Foxp3 (Rno)
- hop (hopscotch): implicated via orthology, IEA based on Jak3 (Rno)
- Hsc70-1 (Heat shock protein 70 cognate 1): marker via orthology, IEA based on Hspa8 (Rno); IEA based on Hspa1a (Rno), Hspa1b (Rno)
- Hsc70-4 (Heat shock protein 70 cognate 4): marker via orthology, IEA based on Hspa1a (Rno), Hspa1b (Rno); IEA based on Hspa8 (Rno)
- p53 (p53): marker via orthology, IEA based on TP53 (Hsa)
- Pvf1 (PDGF- and VEGF-related factor 1): marker via orthology, IEA based on PDGFB (Hsa)
